Disease: brachydactyly
Species: Xenopus laevis
Database: Alliance of Genome Resources disease annotations
Description: A dysostosis characterized by short fingers and toes.
Identifier: DOID:0050581
Synonyms: brachydactylia; brachydactylias; brachydactylism
Parent terms: is a dysostosis; is a Congenital Limb Deformities
Child terms with annotated genes: acrocapitofemoral dysplasia (2); brachydactyly-syndactyly syndrome (2); fibular hypoplasia and complex brachydactyly (2); temtamy preaxial brachydactyly syndrome (2); multiple synostoses syndrome 1 (4); brachydactyly type A1 (6); brachydactyly type A2 (6); brachydactyly type A4 (2); brachydactyly type B1 (2); brachydactyly type C (2); brachydactyly type D (2); brachydactyly type B2 (2); metaphyseal dysplasia-maxillary hypoplasia-brachydactyly syndrome (2); chondrodysplasia with platyspondyly, distinctive brachydactyly, hydrocephaly, and microphthalmia (1); Brachydactyly, Type E (4)
Evidence codes: IEA electronic annotation

Associated genes (6):
- hoxd13.L (homeobox D13 L homeolog): implicated via orthology, IEA based on HOXD13 (Hsa)
- hoxd13.S (homeobox D13 S homeolog): implicated via orthology, IEA based on HOXD13 (Hsa)
- slc26a2.2.L (solute carrier family 26 (sulfate transporter), member 2, gene 2 L homeolog): implicated via orthology, IEA based on SLC26A2 (Hsa)
- slc26a2.2.S (solute carrier family 26 (sulfate transporter), member 2, gene 2 S homeolog): implicated via orthology, IEA based on SLC26A2 (Hsa)
- slc26a2.L (solute carrier family 26 member 2 L homeolog): implicated via orthology, IEA based on SLC26A2 (Hsa)
- slc26a2.S (solute carrier family 26 member 2 S homeolog): implicated via orthology, IEA based on SLC26A2 (Hsa)

Further genes annotated to more specific terms (19):
bmp2.L, bmp2.S, bmpr1b.L, bmpr1b.S, chsy1.L, chsy1.S, gdf5.L, gdf5.S, hdac6.L, ihh.L, ihh.S, nog.L, nog.S, pthlh.L, pthlh.S, ror2.L, ror2.S, runx2.L, runx2.S
